# decreased nucleophagy

Organism: Schizosaccharomyces pombe
Source: PomBase single-locus phenotype annotations

A cellular process phenotype in which autophagic degradation of the nucleus is decreased.

Genes whose perturbation gives this phenotype (1):
- epr1 (ATPase co-chaperone protein): epr1delta (deletion, microscopy) PMID:37939137

Further genes annotated to more specific terms (1):
- lem2 (LEM domain nuclear inner membrane protein Heh1/Lem2)

Identifier: FYPO:0008386
Parent terms: is a abnormal nucleophagy
Child terms with annotated genes: decreased nucleophagy during nitrogen starvation (1)
